Organism: Xenopus laevis
Source: Alliance of Genome Resources disease annotations
Evidence codes: IEA electronic annotation

Associated genes (2):
- trak1.S (trafficking protein, kinesin binding 1 S homeolog): implicated via orthology, IEA based on TRAK1 (Hsa)
- trak1.L (trafficking protein, kinesin binding 1 L homeolog): implicated via orthology, IEA based on TRAK1 (Hsa)

Disease: developmental and epileptic encephalopathy 68
A developmental and epileptic encephalopathy characterized by progressive development of seizures starting in infancy, developmental delay, axial hypotonia, spasticity of the limbs, clonus, and cortical atrophy that has material basis in homozygous or compound heterozygous mutation in the TRAK1 gene on chromosome 3p22.1.
Identifier: DOID:0112204
Synonyms: DEE68; early infantile epileptic encephalopathy 68; EIEE68; TRAK1-RELATED CONDITION
Parent terms: is a early infantile epileptic encephalopathy; is a autosomal recessive disease; is a developmental and epileptic encephalopathy
